androgen receptor signaling pathway
Homo sapiens, Gene Ontology annotations

A nuclear receptor-mediated signaling pathway initiated by an androgen binding to an intracellular receptor of the nuclear receptor protein family, and ending with regulation of a downstream cellular process, e.g. transcription.

Identifier: GO:0030521
Synonyms: androgen receptor signalling pathway; nuclear-receptor-mediated androgen receptor signaling pathway
Parent terms: is a nuclear receptor-mediated steroid hormone signaling pathway
Aspect: biological process
Evidence codes: IBA biological aspect of ancestor; IDA direct assay; IEA electronic annotation; IEP expression pattern; IMP mutant phenotype; ISS sequence or structural similarity; NAS non-traceable author statement

Genes annotated directly (21):
- AR (androgen receptor): involved in, IDA PMID:10428808; NAS PMID:12612053; IDA PMID:12799378; IDA PMID:16120611; 7 more
- C1orf116 (chromosome 1 open reading frame 116): involved in, IMP PMID:15525603; IBA
- CST11 (cystatin 11): involved in, ISS PMID:12072414
- DAXX (death domain associated protein): involved in, IDA PMID:15572661
- DDX17 (DEAD-box helicase 17): involved in, IMP PMID:24275493
- DDX5 (DEAD-box helicase 5): involved in, IMP PMID:24275493
- EFCAB6 (EF-hand calcium binding domain 6): involved in, NAS PMID:12612053
- KDM3A (lysine demethylase 3A): involved in, IDA PMID:16603237
- KDM4C (lysine demethylase 4C): involved in, IDA PMID:17277772
- NKX3-1 (NK3 homeobox 1): involved in, IDA PMID:19886863
- PARK7 (Parkinsonism associated deglycase): involved in, NAS PMID:12612053; IMP PMID:17510388
- PLPP1 (phospholipid phosphatase 1): involved in, NAS PMID:9468526
- PMEPA1 (prostate transmembrane protein, androgen induced 1): involved in, NAS PMID:10873380
- RHOXF1 (Rhox homeobox family member 1): involved in, IEP PMID:11980563
- RNF14 (ring finger protein 14): involved in, NAS PMID:11322894
- RWDD1 (RWD domain containing 1): involved in, IDA PMID:22406838; IBA; IEA
- SCGB2A1 (secretoglobin family 2A member 1): involved in, IDA PMID:16020486; IBA
- SCGB2A2 (secretoglobin family 2A member 2): involved in, IBA
- TMF1 (TATA element modulatory factor 1): involved in, IDA PMID:10428808
- ZDHHC7 (zDHHC palmitoyltransferase 7): involved in, IMP PMID:22031296
- ZMIZ1 (zinc finger MIZ-type containing 1): involved in, IDA PMID:14609956

Shown not to apply (1):
- AR : involved in, IDA PMID:19244107

Complexes and other annotated entities (1):
- AR-EFCAB6-PARK7 androgen regulating complex: involved in, NAS PMID:12612053
